Mastomys natalensis papillomavirus (isolate African multimammate rat): curated Gene Ontology annotations
Source: UniProt-GOA
Evidence codes: ISS sequence or structural similarity

host cell nucleus (cellular component, GO:0042025)
- P0DOD9 (Protein E8^E2C): located in, ISS
